microRNA set: L27 domain binding
Species: Homo sapiens
Database: miEAA, miRPathDB GO Molecular function mature

microRNAs (1):
hsa-miR-21-5p
